RND2 (Homo sapiens): relations recorded in curated interaction databases

RND2 interacts with AAAS (BioGRID) [PMID 31871319]; ABCC1 (BioGRID) [PMID 31871319]; ABCD1 (BioGRID) [PMID 31871319]; ABCD3 (BioGRID) [PMID 31871319]; ABCE1 (BioGRID) [PMID 31871319]; ACBD3 (BioGRID) [PMID 31871319]; ACBD5 (BioGRID) [PMID 31871319]; ACSL3 (BioGRID) [PMID 31871319]; ADCY9 (BioGRID) [PMID 31871319]; ADD3 (BioGRID) [PMID 31871319]; ADGRE5 (BioGRID) [PMID 31871319]; ADGRL2 (BioGRID) [PMID 31871319]; AFG3L2 (BioGRID) [PMID 31871319]; AHSG (BioGRID) [PMID 31871319]; ALDH3A2 (BioGRID) [PMID 31871319]; ANKLE2 (BioGRID) [PMID 31871319]; ANKRD26 (BioGRID) [PMID 31871319]; ARHGAP1 (BioGRID) [PMID 31871319]; ARHGAP35 (BioGRID) [PMID 22807448]; ARHGAP5 (BioGRID) [PMID 12842009, 31871319]; ARL6IP5 (BioGRID) [PMID 31871319]; ATAD1 (BioGRID) [PMID 31871319]; ATL3 (BioGRID) [PMID 31871319]; ATP11A (BioGRID) [PMID 31871319]; ATP1A1 (BioGRID) [PMID 31871319].
RND2 interacts with ATP2B1 (BioGRID) [PMID 31871319]; ATP6AP1 (BioGRID) [PMID 31871319]; ATP6AP2 (BioGRID) [PMID 31871319]; ATP6V0A1 (BioGRID) [PMID 31871319]; AUP1 (BioGRID) [PMID 31871319]; BASP1 (BioGRID) [PMID 31871319]; BCAP31 (BioGRID) [PMID 31871319]; BLTP1 (BioGRID) [PMID 31871319]; BLTP3A (BioGRID) [PMID 31871319]; BLTP3B (BioGRID) [PMID 31871319]; BMPR2 (BioGRID) [PMID 31871319]; BRAF (BioGRID) [PMID 31871319]; BRIX1 (BioGRID) [PMID 31871319]; BSG (BioGRID) [PMID 31871319]; C2CD5 (BioGRID) [PMID 31871319]; CACYBP (BioGRID) [PMID 31871319]; CANX (BioGRID) [PMID 31871319]; CASK (BioGRID) [PMID 31871319]; CAV1 (BioGRID) [PMID 31871319]; CAVIN1 (BioGRID) [PMID 31871319]; CBARP (BioGRID) [PMID 31871319]; CCDC47 (BioGRID) [PMID 31871319]; CCDC8 (BioGRID) [PMID 31871319]; CCDC88A (BioGRID) [PMID 31871319]; CD44 (BioGRID) [PMID 31871319].
RND2 interacts with CDC42BPA (BioGRID) [PMID 31871319]; CDC42BPB (BioGRID) [PMID 31871319]; CDC42EP1 (BioGRID) [PMID 31871319]; CDK5 (BioGRID) [PMID 31871319]; CDKAL1 (BioGRID) [PMID 31871319]; CDKN2A (BioGRID) [PMID 31871319]; CEMIP2 (BioGRID) [PMID 31871319]; CHCHD3 (BioGRID) [PMID 31871319]; CISD1 (BioGRID) [PMID 31871319]; CKAP4 (BioGRID) [PMID 31871319]; CLCC1 (BioGRID) [PMID 31871319]; CLCN7 (BioGRID) [PMID 31871319]; CLTC (BioGRID) [PMID 31871319]; CMPK1 (BioGRID) [PMID 31871319]; CNNM3 (BioGRID) [PMID 31871319]; CPD (BioGRID) [PMID 31871319]; CPNE8 (BioGRID) [PMID 31871319]; CSE1L (BioGRID) [PMID 31871319]; CSNK1E (BioGRID) [PMID 31871319]; CSNK1G3 (BioGRID) [PMID 31871319]; CTNNB1 (BioGRID) [PMID 31871319]; CTNND1 (BioGRID) [PMID 31871319]; CXADR (BioGRID) [PMID 31871319]; CXCR4 (BioGRID) [PMID 31871319]; CYFIP1 (BioGRID) [PMID 31871319].
RND2 interacts with DBT (BioGRID) [PMID 31871319]; DDOST (BioGRID) [PMID 31871319]; DDRGK1 (BioGRID) [PMID 31871319]; DDX39B (BioGRID) [PMID 31871319]; DDX47 (BioGRID) [PMID 31871319]; DDX52 (BioGRID) [PMID 31871319]; DDX56 (BioGRID) [PMID 31871319]; DEPDC1B (BioGRID) [PMID 31871319]; DHCR7 (BioGRID) [PMID 31871319]; DHFR (BioGRID) [PMID 31871319]; DLG1 (BioGRID) [PMID 31871319]; DLG5 (BioGRID) [PMID 31871319]; DPM1 (BioGRID) [PMID 31871319]; DSC2 (BioGRID) [PMID 31871319]; DSC3 (BioGRID) [PMID 31871319]; DSG2 (BioGRID) [PMID 31871319]; DST (BioGRID) [PMID 31871319]; DUT (BioGRID) [PMID 31871319]; EFNB1 (BioGRID) [PMID 31871319]; EFR3A (BioGRID) [PMID 31871319]; EFR3B (BioGRID) [PMID 31871319]; EGFR (BioGRID) [PMID 31871319]; EHBP1 (BioGRID) [PMID 31871319]; EIF2AK3 (BioGRID) [PMID 31871319]; EMC1 (BioGRID) [PMID 31871319].
RND2 interacts with EMC2 (BioGRID) [PMID 31871319]; EMC3 (BioGRID) [PMID 31871319]; EMC7 (BioGRID) [PMID 31871319]; EMD (BioGRID) [PMID 31871319]; EPB41L1 (BioGRID) [PMID 31871319]; EPB41L5 (BioGRID) [PMID 31871319]; EPHA2 (BioGRID) [PMID 31871319]; EPHB4 (BioGRID) [PMID 31871319]; ERBIN (BioGRID) [PMID 31871319]; ERLIN1 (BioGRID) [PMID 31871319]; ESYT1 (BioGRID) [PMID 31871319]; ESYT2 (BioGRID) [PMID 31871319]; ETF1 (BioGRID) [PMID 31871319]; EXD2 (BioGRID) [PMID 31871319]; FADS1 (BioGRID) [PMID 31871319]; FAF2 (BioGRID) [PMID 31871319]; FAM131B (BioGRID) [PMID 31871319]; FAM135A (BioGRID) [PMID 31871319]; FAM171A1 (BioGRID) [PMID 31871319]; FAM83B (BioGRID) [PMID 31871319]; FAM91A1 (BioGRID) [PMID 31871319]; FARP1 (BioGRID) [PMID 31871319]; FASTKD2 (BioGRID) [PMID 31871319]; FHOD1 (BioGRID) [PMID 18786395]; FIBP (BioGRID) [PMID 31871319].
RND2 interacts with FKBP8 (BioGRID) [PMID 31871319]; FLOT1 (BioGRID) [PMID 31871319]; FLOT2 (BioGRID) [PMID 31871319]; FLRT2 (BioGRID) [PMID 31871319]; FLVCR1 (BioGRID) [PMID 31871319]; FMNL1 (BioGRID) [PMID 31871319]; FNBP1 (BioGRID) [PMID 31871319]; FTSJ1 (BioGRID) [PMID 31871319]; FYN (BioGRID) [PMID 31871319]; GANAB (BioGRID) [PMID 31871319]; GJA1 (BioGRID) [PMID 31871319]; GNAI2 (BioGRID) [PMID 31871319]; GNAS (BioGRID) [PMID 31871319]; GNB4 (BioGRID) [PMID 31871319]; GOLGA3 (BioGRID) [PMID 31871319]; GOLGA4 (BioGRID) [PMID 31871319]; GOLGA5 (BioGRID) [PMID 31871319]; GOLGA7 (BioGRID) [PMID 31871319]; GOLGB1 (BioGRID) [PMID 31871319]; GOPC (BioGRID) [PMID 31871319]; GORASP2 (BioGRID) [PMID 31871319]; GOSR2 (BioGRID) [PMID 31871319]; GPAT4 (BioGRID) [PMID 31871319]; H2AZ1 (BioGRID) [PMID 31871319]; HLA-A (BioGRID) [PMID 31871319].
RND2 interacts with HLA-B (BioGRID) [PMID 31871319]; HNRNPUL2 (BioGRID) [PMID 31871319]; IFNGR1 (BioGRID) [PMID 31871319]; IGF2R (BioGRID) [PMID 31871319]; IMMT (BioGRID) [PMID 31871319]; IPO7 (BioGRID) [PMID 31871319]; IRS4 (BioGRID) [PMID 31871319]; ITCH (BioGRID) [PMID 31871319]; ITGA5 (BioGRID) [PMID 31871319]; ITGAV (BioGRID) [PMID 31871319]; ITGB1 (BioGRID) [PMID 31871319]; ITM2B (BioGRID) [PMID 31871319]; ITPR1 (BioGRID) [PMID 31871319]; JAK1 (BioGRID) [PMID 31871319]; JPH1 (BioGRID) [PMID 31871319]; JUP (BioGRID) [PMID 31871319]; KCNB2 (BioGRID) [PMID 31871319]; KIAA1549 (BioGRID) [PMID 31871319]; KIDINS220 (BioGRID) [PMID 31871319]; KIF14 (BioGRID) [PMID 31871319]; KIF22 (BioGRID) [PMID 31871319]; KIF26B (BioGRID) [PMID 31871319]; KIRREL1 (BioGRID) [PMID 31871319]; KPNA1 (BioGRID) [PMID 31871319]; KTN1 (BioGRID) [PMID 31871319].
RND2 interacts with LAMTOR1 (BioGRID) [PMID 31871319]; LBR (BioGRID) [PMID 31871319]; LEMD3 (BioGRID) [PMID 31871319]; LLGL1 (BioGRID) [PMID 31871319]; LMAN1 (BioGRID) [PMID 31871319]; LMNB1 (BioGRID) [PMID 31871319]; LMNB2 (BioGRID) [PMID 31871319]; LNPEP (BioGRID) [PMID 31871319]; LONP1 (BioGRID) [PMID 31871319]; LRBA (BioGRID) [PMID 31871319]; LRP10 (BioGRID) [PMID 31871319]; LRRC1 (BioGRID) [PMID 31871319]; LRRC59 (BioGRID) [PMID 31871319]; LRRN2 (HPRD) [PMID 12244061]; LSR (BioGRID) [PMID 31871319]; LYN (BioGRID) [PMID 31871319]; MACO1 (BioGRID) [PMID 31871319]; MACROH2A1 (BioGRID) [PMID 31871319]; MAGT1 (BioGRID) [PMID 31871319]; MAP2K2 (BioGRID) [PMID 31871319]; MAPK1 (BioGRID) [PMID 32867814]; MARCKS (BioGRID) [PMID 31871319]; MARK2 (BioGRID) [PMID 31871319]; MARK3 (BioGRID) [PMID 31871319]; MAVS (BioGRID) [PMID 31871319].
RND2 interacts with MBOAT7 (BioGRID) [PMID 31871319]; MCAM (BioGRID) [PMID 31871319]; MCM6 (BioGRID) [PMID 31871319]; MCU (BioGRID) [PMID 31871319]; MDN1 (BioGRID) [PMID 31871319]; MEOX2 (BioGRID/HPRD) [PMID 16189514]; MEST (BioGRID) [PMID 31871319]; MFF (BioGRID) [PMID 31871319]; MLF2 (BioGRID) [PMID 31871319]; MMS19 (BioGRID) [PMID 31871319]; MPP7 (BioGRID) [PMID 31871319]; MRPL16 (BioGRID) [PMID 31871319]; MTARC1 (BioGRID) [PMID 31871319]; MTDH (BioGRID) [PMID 31871319]; MTMR1 (BioGRID) [PMID 31871319]; MTPAP (BioGRID) [PMID 31871319]; MUC13 (BioGRID) [PMID 31871319]; MYO6 (BioGRID) [PMID 31871319]; MYOF (BioGRID) [PMID 31871319]; NCLN (BioGRID) [PMID 31871319]; NDC1 (BioGRID) [PMID 31871319]; NDUFA10 (BioGRID) [PMID 31871319]; NDUFS1 (BioGRID) [PMID 31871319]; NECTIN2 (BioGRID) [PMID 31871319]; NECTIN3 (BioGRID) [PMID 31871319].
RND2 interacts with NEDD8 (BioGRID) [PMID 31871319]; NISCH (BioGRID) [PMID 31871319]; NOL6 (BioGRID) [PMID 31871319]; NOS1AP (BioGRID) [PMID 31871319]; NOTCH1 (BioGRID) [PMID 31871319]; NOTCH2 (BioGRID) [PMID 31871319]; NSDHL (BioGRID) [PMID 31871319]; NSFL1C (BioGRID) [PMID 31871319]; NUDC (BioGRID) [PMID 31871319]; NUMB (BioGRID) [PMID 31871319]; NUP155 (BioGRID) [PMID 31871319]; NUP205 (BioGRID) [PMID 31871319]; OCIAD1 (BioGRID) [PMID 31871319]; OCLN (BioGRID) [PMID 31871319]; OLR1 (BioGRID) [PMID 31871319]; OSBPL8 (BioGRID) [PMID 31871319]; PACSIN2 (BioGRID) [PMID 31871319]; PARD3 (BioGRID) [PMID 31871319]; PCDH17 (BioGRID) [PMID 31871319]; PCDH7 (BioGRID) [PMID 31871319]; PDE3A (BioGRID) [PMID 31871319]; PDS5B (BioGRID) [PMID 31871319]; PDXDC1 (BioGRID) [PMID 31871319]; PDZD8 (BioGRID) [PMID 31871319]; PEAK1 (BioGRID) [PMID 31871319].
RND2 interacts with PFKM (BioGRID) [PMID 31871319]; PFKP (BioGRID) [PMID 31871319]; PGRMC2 (BioGRID) [PMID 31871319]; PHB1 (BioGRID) [PMID 31871319]; PI4KA (BioGRID) [PMID 31871319]; PIK3C2A (BioGRID) [PMID 31871319]; PIK3R1 (BioGRID) [PMID 31871319]; PIK3R2 (BioGRID) [PMID 31871319]; PKHD1 (BioGRID) [PMID 31871319]; PKN2 (BioGRID) [PMID 31871319]; PKP3 (BioGRID) [PMID 31871319]; PKP4 (BioGRID) [PMID 31871319]; PLEKHA1 (BioGRID) [PMID 31871319]; PLEKHA5 (BioGRID) [PMID 31871319]; PLEKHG5 (BioGRID) [PMID 22807448]; PLXNB1 (IntAct/BioGRID) [PMID 12730235, 22807448, 29040270]; PLXNB2 (IntAct/BioGRID) [PMID 29040270, 31871319]; POR (BioGRID) [PMID 31871319]; PPA1 (BioGRID) [PMID 31871319]; PPFIA1 (BioGRID) [PMID 31871319]; PPFIBP1 (BioGRID) [PMID 31871319]; PPIA (BioGRID) [PMID 31871319]; PRORP (BioGRID) [PMID 31871319]; PSMD1 (BioGRID) [PMID 31871319]; PSMD12 (BioGRID) [PMID 31871319].
RND2 interacts with PTDSS1 (BioGRID) [PMID 31871319]; PTPN1 (BioGRID) [PMID 31871319]; PTPN13 (BioGRID) [PMID 31871319]; PTPRF (BioGRID) [PMID 31871319]; PTPRG (BioGRID) [PMID 31871319]; PTPRS (BioGRID) [PMID 31871319]; PTRH2 (BioGRID) [PMID 31871319]; RAB11B (BioGRID) [PMID 31871319]; RAB11FIP1 (BioGRID) [PMID 31871319]; RAB1A (BioGRID) [PMID 31871319]; RAB2A (BioGRID) [PMID 31871319]; RAB32 (BioGRID) [PMID 31871319]; RAB3GAP1 (BioGRID) [PMID 31871319]; RAB7A (BioGRID) [PMID 31871319]; RAB8A (BioGRID) [PMID 31871319]; RAB9A (BioGRID) [PMID 31871319]; RABL3 (BioGRID) [PMID 31871319]; RACGAP1 (BioGRID/HPRD) [PMID 12590651]; RALGAPB (BioGRID) [PMID 31871319]; RALY (BioGRID) [PMID 31871319]; RASAL2 (BioGRID) [PMID 31871319]; RBMX (BioGRID) [PMID 31871319]; RELL1 (BioGRID) [PMID 31871319]; RGS14 (BioGRID) [PMID 22807448]; RHOA (BioGRID) [PMID 31871319].
RND2 interacts with RICTOR (BioGRID) [PMID 31871319]; ROBO1 (BioGRID) [PMID 31871319]; ROR2 (BioGRID) [PMID 31871319]; RPF2 (BioGRID) [PMID 31871319]; RPL36 (BioGRID) [PMID 31871319]; RPN1 (BioGRID) [PMID 31871319]; RPS12 (BioGRID) [PMID 31871319]; RRAS2 (BioGRID) [PMID 31871319]; RRBP1 (BioGRID) [PMID 31871319]; RRP12 (BioGRID) [PMID 31871319]; RRS1 (BioGRID) [PMID 31871319]; RUFY1 (BioGRID) [PMID 31871319]; SBF1 (BioGRID) [PMID 31871319]; SCAMP3 (BioGRID) [PMID 31871319]; SCD (BioGRID) [PMID 31871319]; SCFD1 (BioGRID) [PMID 31871319]; SCRIB (BioGRID) [PMID 31871319]; SCYL1 (BioGRID) [PMID 31871319]; SEC22B (BioGRID) [PMID 31871319]; SEC23IP (BioGRID) [PMID 31871319]; SENP1 (BioGRID) [PMID 31871319]; SFXN1 (BioGRID) [PMID 31871319]; SH3BP4 (BioGRID) [PMID 31871319]; SLC12A2 (BioGRID) [PMID 31871319]; SLC12A4 (BioGRID) [PMID 31871319].
RND2 interacts with SLC12A7 (BioGRID) [PMID 31871319]; SLC16A1 (BioGRID) [PMID 31871319]; SLC1A5 (BioGRID) [PMID 31871319]; SLC20A2 (BioGRID) [PMID 31871319]; SLC22A4 (BioGRID) [PMID 31871319]; SLC25A1 (BioGRID) [PMID 31871319]; SLC25A11 (BioGRID) [PMID 31871319]; SLC2A1 (BioGRID) [PMID 31871319]; SLC30A1 (BioGRID) [PMID 31871319]; SLC35B2 (BioGRID) [PMID 31871319]; SLC38A1 (BioGRID) [PMID 31871319]; SLC38A2 (BioGRID) [PMID 31871319]; SLC39A10 (BioGRID) [PMID 31871319]; SLC39A14 (BioGRID) [PMID 31871319]; SLC39A6 (BioGRID) [PMID 31871319]; SLC39A7 (BioGRID) [PMID 31871319]; SLC3A2 (BioGRID) [PMID 31871319]; SLC4A7 (BioGRID) [PMID 31871319]; SLC6A15 (BioGRID) [PMID 31871319]; SLC6A8 (BioGRID) [PMID 31871319]; SLC7A11 (BioGRID) [PMID 31871319]; SLC7A2 (BioGRID) [PMID 31871319]; SLC7A5 (BioGRID) [PMID 31871319]; SLC9A1 (BioGRID) [PMID 31871319]; SLITRK4 (BioGRID) [PMID 31871319].
RND2 interacts with SLITRK5 (BioGRID) [PMID 31871319]; SMCR8 (BioGRID) [PMID 31871319]; SMN1 (BioGRID) [PMID 31871319]; SMN2 (BioGRID) [PMID 31871319]; SMPD4 (BioGRID) [PMID 31871319]; SNAP23 (BioGRID) [PMID 31871319]; SNRPN (BioGRID) [PMID 31871319]; SOAT1 (BioGRID) [PMID 31871319]; SPTAN1 (BioGRID) [PMID 31871319]; SPTBN1 (BioGRID) [PMID 31871319]; SPTLC1 (BioGRID) [PMID 31871319]; SRP9 (BioGRID) [PMID 31871319]; SRPRA (BioGRID) [PMID 31871319]; SRPRB (BioGRID) [PMID 31871319]; SSR1 (BioGRID) [PMID 31871319]; SSRP1 (BioGRID) [PMID 31871319]; STBD1 (BioGRID) [PMID 31871319]; STEAP3 (BioGRID) [PMID 31871319]; STIM1 (BioGRID) [PMID 31871319]; STIM2 (BioGRID) [PMID 31871319]; STK11IP (BioGRID) [PMID 31871319]; STOM (BioGRID) [PMID 31871319]; STT3A (BioGRID) [PMID 31871319]; STT3B (BioGRID) [PMID 31871319]; STX10 (BioGRID) [PMID 31871319].
RND2 interacts with STX16 (BioGRID) [PMID 31871319]; STX5 (BioGRID) [PMID 31871319]; STX6 (BioGRID) [PMID 31871319]; STX7 (BioGRID) [PMID 31871319]; SUN1 (BioGRID) [PMID 31871319]; SUN2 (BioGRID) [PMID 31871319]; SUPT16H (BioGRID) [PMID 31871319]; SYAP1 (BioGRID) [PMID 31871319]; SYNE1 (BioGRID) [PMID 31871319]; SYNE2 (BioGRID) [PMID 31871319]; TACC1 (BioGRID) [PMID 31871319]; TBC1D2B (BioGRID) [PMID 31871319]; TBC1D8 (BioGRID) [PMID 31871319]; TEX2 (BioGRID) [PMID 31871319]; TEX264 (BioGRID) [PMID 31871319]; TFRC (BioGRID) [PMID 31871319]; THEM6 (BioGRID) [PMID 31871319]; TIMM17B (HPRD) [PMID 11940653]; TMEM199 (BioGRID) [PMID 31871319]; TMEM209 (BioGRID) [PMID 31871319]; TMEM87A (BioGRID) [PMID 31871319]; TMPO (BioGRID) [PMID 31871319]; TMTC3 (BioGRID) [PMID 31871319]; TNFRSF10A (BioGRID) [PMID 31871319]; TNFRSF10B (BioGRID) [PMID 31871319].
RND2 interacts with TOMM40 (BioGRID) [PMID 31871319]; TOP1 (BioGRID) [PMID 31871319]; TOP2B (BioGRID) [PMID 31871319]; TOR1AIP1 (BioGRID) [PMID 31871319]; TRA2B (BioGRID) [PMID 31871319]; TRIP11 (BioGRID) [PMID 31871319]; TRIP6 (BioGRID) [PMID 31871319]; TRMT10C (BioGRID) [PMID 31871319]; TRPM7 (BioGRID) [PMID 31871319]; TUBGCP2 (BioGRID) [PMID 31871319]; TXNL1 (BioGRID) [PMID 31871319]; UBXN11 (BioGRID) [PMID 11940653]; UBXN4 (BioGRID) [PMID 31871319]; UNC5B (BioGRID) [PMID 31871319]; UQCRC2 (BioGRID) [PMID 31871319]; USP36 (BioGRID) [PMID 31871319]; USP47 (IntAct/BioGRID) [PMID 28514442, 33961781]; USP6NL (BioGRID) [PMID 31871319]; USP9X (BioGRID) [PMID 31871319]; UTP20 (BioGRID) [PMID 31871319]; VAMP3 (BioGRID) [PMID 31871319]; VAMP7 (BioGRID) [PMID 31871319]; VANGL1 (BioGRID) [PMID 31871319]; VANGL2 (BioGRID) [PMID 31871319]; VAPA (BioGRID) [PMID 31871319].
RND2 interacts with VAPB (BioGRID) [PMID 31871319]; VASN (BioGRID) [PMID 31871319]; VCP (BioGRID) [PMID 31871319]; VPS13A (BioGRID) [PMID 31871319]; VPS13B (BioGRID) [PMID 31871319]; VPS45 (BioGRID) [PMID 31871319]; VPS4A (HPRD) [PMID 11931639]; VRK2 (BioGRID) [PMID 31871319]; WDR11 (BioGRID) [PMID 31871319]; WDR41 (BioGRID) [PMID 31871319]; WDR6 (BioGRID) [PMID 31871319]; WWP2 (BioGRID) [PMID 31871319]; XPOT (BioGRID) [PMID 31871319]; XPR1 (BioGRID) [PMID 31871319]; YARS1 (BioGRID) [PMID 31871319]; YES1 (BioGRID) [PMID 31871319]; YKT6 (BioGRID) [PMID 31871319]; ZDHHC5 (BioGRID) [PMID 31871319]; ZFYVE9 (BioGRID) [PMID 31871319].